Drug targets in DrugBank (Homo sapiens), target genes, then the drug

P2RY12: Regrelor
P2RY12: Selatogrel
P2RY12: Ticagrelor
P2RY12, PTAFR: Ticlopidine
P2RY12, PTGDR, PTGER2, PPARD, PTGIR: Treprostinil
P2RY12: Vicagrel
P2RY2: Denufosol
P2RY2: Diquafosol
P2RY2: INS 316
P4HA1, OGFOD1, OGFOD2, P4HTM, PAM, EGLN1, SLC23A2, PHYH, EGLN3, KDM5D, EGLN2, SLC23A1, P3H2, P3H1, BBOX1, PLOD3, PLOD2, P3H3, PLOD1, DBH, ALKBH3, ALKBH2, TMLHE: Ascorbic acid
P4HA1, AOC3, HIF1A: Hydralazine
P4HA1, PARS2, SLC6A14, PLPBP, PYCR1, PYCR2, PYCR3, SLC6A7, EPRS1, P4HA2, PPIF, PPIH, PPIG, PRODH, PPIB, L3HYPDH, PPIA, P5CR2, PPIC, P3H2, P3H1, P3H3: Proline
P4HB: Ribostamycin
PADI4: Azithromycin
PADI4: N-[(1S)-1-(aminocarbonyl)-4-(ethanimidoylamino)butyl]benzamide
PADI4: Streptomycin
PADI4, PRNP: Tetracycline
PAEP: 12-Bromododecanoic Acid
PAH, HNF1A, PTH: D-norleucine
PAH: Pegvaliase
PAH: Quinonoid 7,8-Tetrahydrobiopterin
PAH: beta-2-Thienyl-L-alanine
PAK4: PF-03758309
PAK4: Padnarsertib
PAM: N-Alpha-Acetyl-3,5-Diiodotyrosylglycine
PAM: N-alpha-Acetyl-3,5-diiodotyrosyl-D-threonine
PANX1, SLC22A11, TAS2R16, SLC22A8, SLC22A6: Probenecid
PAPOLA: Cordycepin Triphosphate
PAPOLA: Triphosphoric acid
PAPSS1: Adenosine 5'-phosphosulfate
PAPSS1: Adenosine-5'-diphosphate-2',3'-vanadate
PARP1: 2-(3'-Methoxyphenyl) Benzimidazole-4-Carboxamide
PARP1: 2-(4-Chlorophenyl)-5-Quinoxalinecarboxamide
PARP1, PARP3: 2-methyl-3,5,7,8-tetrahydro-4H-thiopyrano[4,3-d]pyrimidin-4-one
PARP1: 2-{3-[4-(4-Fluorophenyl)-3,6-Dihydro-1(2h)-Pyridinyl]Propyl}-8-Methyl-4(3h)-Quinazolinone
PARP1, TNKS2, TNKS, PARP2: 2X-121
PARP1: 3,4-Dihydro-5-Methyl-Isoquinolinone
PARP1: 3-Methoxybenzamide
PARP1, PARP3: 4-[3-(1,4-diazepan-1-ylcarbonyl)-4-fluorobenzyl]phthalazin-1(2H)-one
PARP1: 5-FLUORO-1-[4-(4-PHENYL-3,6-DIHYDROPYRIDIN-1(2H)-YL)BUTYL]QUINAZOLINE-2,4(1H,3H)-DIONE
